ZFHX4 (zinc finger homeobox 4)
Homo sapiens, ChEA3 tissue library, liver

Content: genes co-expressed with the factor in samples of this tissue

Co-expressed genes (300):
RP11-777B9.5, RP11-536C10.3, MKRN5P, TPM3P7, NFAT5, ZNF704, BAZ2B, PGM5P2, EEF1A1P5, PARD3B, NKD1, RP11-759A9.2, PURA, RPL7P14, RP11-432M8.21, CSN1S2AP, IGFN1, BDP1, NANOGP4, PEG3, CCT7P2, FIGN, TEX101, TAS2R7, RP11-571E6.4,
SIAE, ROCK2, RP11-290L7.3, RP11-643N23.1, ASXL2, AL133475.1, AC017028.1, COBLL1, AC104651.3, GIGYF2, AKAP9, GS1-309P15.3, FAM228B, SETP21, MAB21L3, CHD9, AC004945.1, USF3, STK3, TRPM3, CCDC144A, ZNF507, GML, AC012066.1, PCDH19,
UTRN, MTCO1P1, RPL35P3, NCOA2, ZIM2, RBM33, TNRC6A, AC018442.1, VPS13B, RHOT1P2, TAS2R9, ITPR2, POTEC, INO80D, PGAP1, RP11-159H10.4, CTD-2535L24.2, RP11-792A8.1, AC104058.1, AC009541.1, RP11-47I22.4, NIP7P2, GTF3AP5, RP11-144C15.1, GEMIN8P3,
CTC-471F3.5, RPS3P7, PSMC1P9, RP11-546M4.1, MTRNR2L7, MAGI3, PSD3, ASH1L, RPL6P2, EHBP1, CTB-79E8.3, BLTP1, PHB1P6, MTCO1P30, AC127070.1, MTND3P5, SKINT1L, NSRP1P1, CCDC88A, SOX5, ZCCHC14, SLC10A5, TPT1P8, EP400, INTU,
HDAC4, IFNWP15, PLEKHM3, COX5BP3, VPS54, CTBP2P7, USP31, YBX1P8, TBCK, ERC1, MAST4, CCDC144BP, GXYLT1P2, AC013410.1, RP11-962G15.2, ALDH7A1P2, GDF7, RP11-109M19.4, USP34, ATXN2, SHPRH, TAS2R39, TMEM232, RPS2P44, MTCO3P39,
HIPK2, RP11-293G6__B.8, MTRNR2L6, PPATP1, RP11-520B13.8, GJA1P1, RP11-403E24.1, FABP5P5, KCTD9P5, ADAMTSL3, RP11-107C10.1, MTHFD2P6, RP1-76C18.1, DDX3P2, PRSS48, RP11-443F16.1, MTND6P15, KCNK3, PPP2R2DP1, AC006960.5, RPS20P1, RPL23AP29, BTF3L4P1, THAP12P4, SH3D19,
HYDIN2, ELK4, SIGLEC31P, DST, AC009948.7, ERICH3, UBN2, ANKAR, RPL23AP35, RP11-417N10.5, RP11-393N21.1, NEK10, RP4-669B10.6, AC006355.3, RP11-50B3.1, POLHP1, AC073150.6, HSPD1P11, OR1L6, FBXO15, RP11-174O3.4, ZNF471, RP11-526A4.1, OR2AE1, ZBTB20,
FAM149B1P1, AC138645.2, KIAA1328, CTA-313A17.2, PUM2, AL162151.3, CACNA1S, CTD-2372A4.1, MORF4L1P5, RP11-203I2.2, RP11-731D1.3, MYH7B, ST3GAL1, RPL23AP90, AC073109.2, AC079807.3, HMGN1P12, CTAGE12P, RP11-159H10.1, FRRS1L, IRS1, RAB11FIP1P1, ZNF233, AAK1, SMARCE1P1,
FARP2, RP11-83A24.1, SPCS2P3, RP11-1113L8.6, RP5-972B16.2, NT5C1B-RDH14, SPINK9, TBX3, SDHDP2, ILF2P1, GPRC5D, GAPDHP47, MTCO1P31, SPDYE4, PRRC2C, MAGI2, MTND3P22, PRAMEF19, CREBBP, RP11-995C19.2, CSRNP3, PIK3C2G, RP11-142I2.1, AC008565.1, AL596220.1,
RC3H1, TMEM252, GOLGB1, AC007386.3, RP11-299A16.1, RP11-524L6.4, RIMKLBP1, BRD10, CTD-2553L13.7, TFPI, SSX7, AC003080.4, NOS1AP, RPL7L1P10, KANK1, ANKRD17, BIRC6, NOPCHAP1, VDAC1P13, NBEAL1, RP11-274B21.1, LCLAT1, HMGN1P28, ATRX, UGT1A12P,
RP11-153M7.1, CATSPERT, NPM1P40, FBXL7, ATAD2B, RPS6P22, UBR3, ITSN2, RP11-798G7.4, NTAN1P2, KANSL1L, TIGD1, BNIP3P27, NCAPGP1, RP11-50D9.4, AC017079.3, ZNF264, AC109829.1, RP11-844P9.4, RELN, ARL13A, AC007041.2, ANKHD1, CTC-559E9.9, BRAF,
LPP, ZKSCAN1, CNTLN, PPP1R12B, DIAPH2, INVS, GUSBP9, AFF4, AC009303.3, CH17-64J14.4, TUBB4BP2, RP11-402P6.2, RP11-263I1.1, GS1-124K5.2, CTB-95D12.1, RP11-525G12.1, OR5AW1P, SNX18P1Y, RP11-374M1.10, MAP3K2, AC004980.10, RP11-749H20.3, DNAH14, PDE4D, HMCN1
